Catel Manzke syndrome
Mus musculus, Alliance of Genome Resources disease annotations

A bone disease that is characterized by the Pierre Robin anomaly, which comprises cleft palate, glossoptosis, and micrognathia, and a unique form of bilateral hyperphalangy in which there is an accessory bone inserted between the second metacarpal and its corresponding proximal phalanx, resulting in radial deviation of the index finger and that has material basis in homozygous or compound heterozygous mutation in the TGDS gene on chromosome 13q32.

Identifier: DOID:0081122
Synonyms: CATMANS; hyperphalangy-clinodactyly of index finger with Pierre Robin syndrome; Index Finger Anomaly With Pierre Robin Syndrome; MICROGNATHIA DIGITAL SYNDROME; Palatodigital syndrome, Catel-Manzke type; Pierre Robin syndrome with hyperphalangy and clinodactyly
Parent terms: is a bone disease; is a Weissenbacher-Zweymuller syndrome; is a Congenital Hand Deformities
Evidence codes: IEA electronic annotation; TAS traceable author statement

Associated genes (1):
- Tgds (TDP-glucose 4,6-dehydratase): implicated via orthology, IEA based on TGDS (Hsa), tgds (Dre) | implicated, TAS PMID:40836090
